Gene list: BL3413 (RAD52)
Species: Homo sapiens
Database: Harmonizome dataset NURSA Protein Complexes
Set type: protein complex
Association: protein-protein complex associations by identification of protein in complex recovered using IP-MS
Measurement: protein complex by immuno-precipitation followed by mass spectrometry

Genes (28):
- ITIH2 (inter-alpha-trypsin inhibitor heavy chain 2)
- TUBB6 (tubulin beta 6 class V)
- RUVBL2 (RuvB like AAA ATPase 2)
- RIF1 (replication timing regulatory factor 1)
- DYNC1LI1 (dynein cytoplasmic 1 light intermediate chain 1)
- GALNT10 (polypeptide N-acetylgalactosaminyltransferase 10)
- DYNC1H1 (dynein cytoplasmic 1 heavy chain 1)
- TUBA3E (tubulin alpha 3e)
- RBBP7 (RB binding protein 7, chromatin remodeling factor)
- SCYL2 (SCY1 like pseudokinase 2)
- HSPA5 (heat shock protein family A (Hsp70) member 5)
- EEF1A2 (eukaryotic translation elongation factor 1 alpha 2)
- TUBB4B (tubulin beta 4B class IVb)
- TRIP13 (thyroid hormone receptor interactor 13)
- DCD (dermcidin)
- PLPPR4 (phospholipid phosphatase related 4)
- HSPA6 (heat shock protein family A (Hsp70) member 6)
- HNRNPK (heterogeneous nuclear ribonucleoprotein K)
- RUVBL1 (RuvB like AAA ATPase 1)
- CCDC106 (coiled-coil domain containing 106)
- CUEDC2 (CUE domain containing 2)
- DDX39A (DExD-box helicase 39A)
- LIN54 (lin-54 DREAM MuvB core complex component)
- TUBB (tubulin beta class I)
- LGALS3 (galectin 3)
- ARRB1 (arrestin beta 1)
- TUBB2A (tubulin beta 2A class IIa)
- EEF1A1 (eukaryotic translation elongation factor 1 alpha 1)
